positive regulation of heparan sulfate proteoglycan biosynthetic process (GO:0010909)
Homo sapiens, miEAA, GO Annotations indirect mature

microRNAs (126):
- hsa-miR-1-3p
- hsa-miR-1-5p
- hsa-miR-101-3p
- hsa-miR-106a-5p
- hsa-miR-106b-5p
- hsa-miR-1226-3p
- hsa-miR-122b-5p
- hsa-miR-124-3p
- hsa-miR-1298-5p
- hsa-miR-1305
- hsa-miR-130a-3p
- hsa-miR-130b-3p
- hsa-miR-142-3p
- hsa-miR-148b-3p
- hsa-miR-150-3p
- hsa-miR-155-3p
- hsa-miR-155-5p
- hsa-miR-17-5p
- hsa-miR-181a-5p
- hsa-miR-183-3p
- hsa-miR-193a-3p
- hsa-miR-193b-3p
- hsa-miR-19b-3p
- hsa-miR-200a-3p
- hsa-miR-200a-5p
- hsa-miR-200b-3p
- hsa-miR-200c-3p
- hsa-miR-204-5p
- hsa-miR-20a-5p
- hsa-miR-20b-5p
- hsa-miR-211-5p
- hsa-miR-2113
- hsa-miR-214-3p
- hsa-miR-217-5p
- hsa-miR-221-3p
- hsa-miR-26a-1-3p
- hsa-miR-301a-3p
- hsa-miR-301b-3p
- hsa-miR-30a-5p
- hsa-miR-3117-3p
- hsa-miR-3144-3p
- hsa-miR-3162-3p
- hsa-miR-3169
- hsa-miR-3190-5p
- hsa-miR-32-3p
- hsa-miR-320a-3p
- hsa-miR-324-5p
- hsa-miR-331-3p
- hsa-miR-335-5p
- hsa-miR-34a-3p
- hsa-miR-34a-5p
- hsa-miR-34b-5p
- hsa-miR-34c-3p
- hsa-miR-3606-3p
- hsa-miR-3613-3p
- hsa-miR-3666
- hsa-miR-3685
- hsa-miR-3688-5p
- hsa-miR-370-3p
- hsa-miR-371b-5p
- hsa-miR-373-5p
- hsa-miR-375-3p
- hsa-miR-384
- hsa-miR-3919
- hsa-miR-3938
- hsa-miR-3973
- hsa-miR-421
- hsa-miR-4255
- hsa-miR-429
- hsa-miR-4295
- hsa-miR-4418
- hsa-miR-4435
- hsa-miR-4474-3p
- hsa-miR-454-3p
- hsa-miR-4698
- hsa-miR-4717-5p
- hsa-miR-4753-5p
- hsa-miR-4755-5p
- hsa-miR-4759
- hsa-miR-4765
- hsa-miR-4793-3p
- hsa-miR-485-3p
- hsa-miR-5006-3p
- hsa-miR-5010-3p
- hsa-miR-505-3p
- hsa-miR-506-5p
- hsa-miR-509-3-5p
- hsa-miR-509-5p
- hsa-miR-512-5p
- hsa-miR-513a-3p
- hsa-miR-513c-3p
- hsa-miR-5193
- hsa-miR-519a-3p
- hsa-miR-519b-3p
- hsa-miR-519c-3p
- hsa-miR-519d-3p
- hsa-miR-520g-3p
- hsa-miR-520h
- hsa-miR-526b-3p
- hsa-miR-532-3p
- hsa-miR-539-3p
- hsa-miR-539-5p
- hsa-miR-548l
- hsa-miR-5586-3p
- hsa-miR-607
- hsa-miR-616-5p
- hsa-miR-623
- hsa-miR-624-3p
- hsa-miR-651-5p
- hsa-miR-6768-3p
- hsa-miR-6807-3p
- hsa-miR-6832-3p
- hsa-miR-7108-5p
- hsa-miR-7159-5p
- hsa-miR-744-5p
- hsa-miR-7849-3p
- hsa-miR-8062
- hsa-miR-8063
- hsa-miR-8083
- hsa-miR-8485
- hsa-miR-875-5p
- hsa-miR-885-5p
- hsa-miR-891a-3p
- hsa-miR-891b
- hsa-miR-892b
- hsa-miR-93-5p
